Organism: Homo sapiens
Source: miEAA, isomiRdb Tissue specific mature

microRNAs (1):
hsa-miR-145-5p

microRNA set: bladder specific
